Organism: Homo sapiens
Source: miEAA, NPInter mature

microRNAs (22):
hsa-miR-6716-5p, hsa-miR-3613-3p, hsa-miR-4676-3p, hsa-miR-1304-3p, hsa-miR-605-5p, hsa-miR-4452, hsa-miR-500a-3p, hsa-miR-3605-5p, hsa-miR-106a-3p, hsa-miR-2355-3p, hsa-miR-200c-3p, hsa-miR-93-3p, hsa-miR-1224-3p, hsa-miR-1206, hsa-miR-4677-3p, hsa-miR-181a-2-3p, hsa-miR-1267, hsa-miR-4713-5p, hsa-miR-3944-3p, hsa-miR-5000-3p, hsa-miR-20b-3p, hsa-miR-106b-3p

microRNA set: LA16c-360H6.3
